Organism: Homo sapiens
Source: DisGeNET, curated associations
Class: Disease or Syndrome

Associated genes (4):
- TRPV4 (transient receptor potential cation channel subfamily V member 4): score 0.35; CTD; 1 papers
- SMN1 (survival of motor neuron 1, telomeric): score 0.32; CTD; 5 papers
- SMN2 (survival of motor neuron 2, centromeric): score 0.32; CTD; 1 papers
- PLEKHG5 (pleckstrin homology and RhoGEF domain containing G5): score 0.30; GENOMICS_ENGLAND; 1 papers

Disease: Distal Spinal Muscular Atrophy
UMLS: C0393541
